Gene list: Centroblast (id:114)
Species: Homo sapiens
Database: Enrichr library HuBMAP ASCT plus B augmented w RNAseq Coexpression
Set type: marker genes of a cell type
Resource: https://hubmapconsortium.github.io/ccf-asct-reporter/

Genes (102):
- IKZF1 (IKAROS family zinc finger 1)
- SNX20 (sorting nexin 20)
- PLEK (pleckstrin)
- FCRL3 (Fc receptor like 3)
- MS4A1 (membrane spanning 4-domains A1)
- CXCR4 (C-X-C motif chemokine receptor 4)
- TBX21 (T-box transcription factor 21)
- SLAMF1 (signaling lymphocytic activation molecule family member 1)
- GPR174 (G protein-coupled receptor 174)
- SIT1 (signaling threshold regulating transmembrane adaptor 1)
- BTLA (B and T lymphocyte associated)
- CD53 (CD53 molecule)
- NKG7 (natural killer cell granule protein 7)
- PRF1 (perforin 1)
- CD79A (CD79a molecule)
- STAP1 (signal transducing adaptor family member 1)
- CD244 (CD244 molecule)
- PATL2 (PAT1 homolog 2)
- NCF1B (neutrophil cytosolic factor 1B (pseudogene))
- CYTIP (cytohesin 1 interacting protein)
- ARHGAP30 (Rho GTPase activating protein 30)
- LILRB1 (leukocyte immunoglobulin like receptor B1)
- GNLY (granulysin)
- LSP1 (lymphocyte specific protein 1)
- FCRL1 (Fc receptor like 1)
- CD37 (CD37 molecule)
- WAS (WASP actin nucleation promoting factor)
- TCL1A (TCL1 family AKT coactivator A)
- CD52 (CD52 molecule)
- VNN2 (vanin 2)
- NCKAP1L (NCK associated protein 1 like)
- FCER2 (Fc epsilon receptor II)
- CCR7 (C-C motif chemokine receptor 7)
- NLRC3 (NLR family CARD domain containing 3)
- ALOX5AP (arachidonate 5-lipoxygenase activating protein)
- CYTH4 (cytohesin 4)
- FGD2 (FYVE, RhoGEF and PH domain containing 2)
- RHOH (ras homolog family member H)
- BCL6 (BCL6 transcription repressor)
- GPR65 (G protein-coupled receptor 65)
- TAGAP (T cell activation RhoGTPase activating protein)
- FGR (FGR proto-oncogene, Src family tyrosine kinase)
- JAK3 (Janus kinase 3)
- IGHM (immunoglobulin heavy constant mu)
- BIN2 (bridging integrator 2)
- CEACAM21 (CEA cell adhesion molecule 21)
- ZC3H12D (zinc finger CCCH-type containing 12D)
- PARVG (parvin gamma)
- IL2RG (interleukin 2 receptor subunit gamma)
- NCF4 (neutrophil cytosolic factor 4)
- NCF1C (neutrophil cytosolic factor 1C (pseudogene))
- JAML (junction adhesion molecule like)
- BLK (BLK proto-oncogene, Src family tyrosine kinase)
- TRAC (T cell receptor alpha constant)
- IL12RB1 (interleukin 12 receptor subunit beta 1)
- TMC8 (transmembrane channel like 8)
- NCF1 (neutrophil cytosolic factor 1)
- TRAF3IP3 (TRAF3 interacting protein 3)
- RASAL3 (RAS protein activator like 3)
- NAPSB (napsin B aspartic peptidase (pseudogene))
- LY86 (lymphocyte antigen 86)
- TNFSF8 (TNF superfamily member 8)
- TBC1D10C (TBC1 domain family member 10C)
- ITGAL (integrin subunit alpha L)
- CD79B (CD79b molecule)
- PSTPIP1 (proline-serine-threonine phosphatase interacting protein 1)
- NCR3 (natural cytotoxicity triggering receptor 3)
- IKZF3 (IKAROS family zinc finger 3)
- MAP4K1 (mitogen-activated protein kinase kinase kinase kinase 1)
- TIPE2 (TNF alpha induced protein 8 like 2)
- ARHGAP9 (Rho GTPase activating protein 9)
- CLECL1 (C-type lectin like 1)
- AICDA (activation induced cytidine deaminase)
- LTB (lymphotoxin beta)
- LILRB2 (leukocyte immunoglobulin like receptor B2)
- LY9 (lymphocyte antigen 9)
- PTPRCAP (protein tyrosine phosphatase receptor type C associated protein)
- IL10RA (interleukin 10 receptor subunit alpha)
- SP140 (SP140 nuclear body protein)
- ACAP1 (ArfGAP with coiled-coil, ankyrin repeat and PH domains 1)
- SELL (selectin L)
- P2RY10 (P2Y receptor family member 10)
- S1PR4 (sphingosine-1-phosphate receptor 4)
- MYO1G (myosin IG)
- C16orf54 (chromosome 16 open reading frame 54)
- DPEP2 (dipeptidase 2)
- SASH3 (SAM and SH3 domain containing 3)
- PTPRC (protein tyrosine phosphatase receptor type C)
- CD27 (CD27 molecule)
- P2RY8 (P2Y receptor family member 8)
- CD48 (CD48 molecule)
- GMFG (glia maturation factor gamma)
- IGHD (immunoglobulin heavy constant delta)
- EVI2B (ecotropic viral integration site 2B)
- CD19 (CD19 molecule)
- IL16 (interleukin 16)
- CLEC17A (C-type lectin domain containing 17A)
- PYHIN1 (pyrin and HIN domain family member 1)
- TLR10 (toll like receptor 10)
- HVCN1 (hydrogen voltage gated channel 1)
- SLAMF6 (SLAM family member 6)
- WDFY4 (WDFY family member 4)
